Organism: Mus musculus
Source: PathWhiz, Enrichment Map gene sets
Note: members projected from human orthologs

Genes (25):
Scn10a, Atp1a2, Cacnb1, Cacna2d2, Chrnb2, Grin1, Atp1b2, Pomc, Slc6a3, Oprm1, Adra1a, Cacna1a, Atp1a3, Pcsk2, Scn1b, Atp1b1, Slc6a4, Slc6a2, Kcnd2, Atp1a1, Htr1a, Grin2a, Atp1b3, Chrna4, Drd1

Pathway: Ropivacaine Action Pathway
Identifier: PW000410
